Compound: α-NETA
Species: Homo sapiens
Database: Probes & Drugs

Targets (29):
- TP53 (tumor protein p53): biochemical pActivity 4.85
- MEN1 (menin 1): biochemical pActivity 4.5
- CYP1A2 (cytochrome P450 family 1 subfamily A member 2): biochemical pActivity 5.1
- BLM (BLM RecQ like helicase): biochemical pActivity 4.85
- CYP2C9 (cytochrome P450 family 2 subfamily C member 9): biochemical pActivity 4.9
- HSD17B10 (hydroxysteroid 17-beta dehydrogenase 10): biochemical pActivity 6.1
- HPGD (15-hydroxyprostaglandin dehydrogenase): biochemical pActivity 4.85
- KMT2A (lysine methyltransferase 2A): biochemical pActivity 4.5
- ALOX15 (arachidonate 15-lipoxygenase): biochemical pActivity 5.2
- MAPT (microtubule associated protein tau): biochemical pActivity 4.5
- KDM4E (lysine demethylase 4E): biochemical pActivity 4.6
- TSHR (thyroid stimulating hormone receptor): biochemical pActivity 4.4
- THPO (thrombopoietin): biochemical pActivity 5.6
- FTL (ferritin light chain): biochemical pActivity 4.38
- NPSR1 (neuropeptide S receptor 1): biochemical pActivity 4.5
- PMP22 (peripheral myelin protein 22): biochemical pActivity 4.47
- NFKB1 (nuclear factor kappa B subunit 1): biochemical pActivity 4.75
- GMNN (geminin DNA replication inhibitor): biochemical pActivity 5.75
- MAPK1 (mitogen-activated protein kinase 1): biochemical pActivity 4.45
- HIF1A (hypoxia inducible factor 1 subunit alpha): biochemical pActivity 4.6
- POLB (DNA polymerase beta): biochemical pActivity 4.55
- CMKLR1 (chemerin chemokine-like receptor 1): antagonist; biochemical pActivity 6.43; cellular pActivity 6.42
- CYP3A4 (cytochrome P450 family 3 subfamily A member 4): biochemical pActivity 6.7
- ALDH1A1 (aldehyde dehydrogenase 1 family member A1): biochemical pActivity 7.1
- NFO: biochemical pActivity 4.9
- FFP: biochemical pActivity 4.75
- LMNA (lamin A/C): biochemical pActivity 5.78
- LEF: biochemical pActivity 4.6
- CYP2D6 (cytochrome P450 family 2 subfamily D member 6 (gene/pseudogene)): biochemical pActivity 5.0
